Organism: Homo sapiens
Source: miEAA, miRPathDB GO Cellular component mature

microRNAs (1):
- hsa-miR-484

microRNA set: dendritic growth cone
